GO term: holo-[acyl-carrier-protein] synthase activity
Species: Candidozyma auris
Database: Gene Ontology annotations
Description: Catalysis of the reaction: CoA + substrate-serine = adenosine 3',5'-bisphosphate + substrate-serine-4'-phosphopantetheine. The transfer of the 4'-phosphopantetheine (Ppant) co-factor from coenzyme A to the hydroxyl side chain of the serine residue of acyl- or peptidyl-carrier protein (ACP or PCP) to convert them from the apo to the holo form.
Identifier: GO:0008897
Synonyms: 4'-phosphopantetheinyltransferase activity; alpha-aminoadipate reductase phosphopantetheinyl transferase activity; phosphopantetheinyltransferase activity
Parent terms: is a phosphotransferase activity, for other substituted phosphate groups
Aspect: molecular function
Evidence codes: IEA electronic annotation

Genes annotated directly (3):
- CJI97_001964: enables, IEA
- CJI97_002151: enables, IEA
- CJI97_005608: enables, IEA
